# Helicases

Organism: Homo sapiens
Source: HGNC gene groups

Helicases are a class of enzymes vital to all living organisms. Their main function is to unpackage an organism's genes. They are motor proteins that move directionally along a nucleic acid phosphodiester backbone, separating two annealed nucleic acid strands (i.e., DNA, RNA, or RNA-DNA hybrid) using energy derived from ATP hydrolysis. There are many helicases resulting from the great variety of processes in which strand separation must be catalyzed. Approximately 1% of eukaryotic genes code for helicases. The human genome codes for 95 non-redundant helicases: 64 RNA helicases and 31 DNA helicases. Many cellular processes, such as DNA replication, transcription, translation, recombination, DNA repair, and ribosome biogenesis involve the separation of nucleic acid strands that necessitates the use of helicases. References: PMID:21509200.

Members (10):
- CHD7 (chromodomain helicase DNA binding protein 7)
- RUVBL2 (RuvB like AAA ATPase 2)
- XRCC6 (X-ray repair cross complementing 6)
- TWNK (twinkle mtDNA helicase)
- CHD2 (chromodomain helicase DNA binding protein 2)
- FBH1 (F-box DNA helicase 1)
- NUCLEOLIN (nucleolin multifunctional protein)
- PIF1 (PIF1 5'-to-3' DNA helicase)
- HELB (DNA helicase B)
- RUVBL1 (RuvB like AAA ATPase 1)

Further genes annotated to more specific terms (95):
AQR, ASCC3, BLM, BRIP1, DDX1, DDX10, DDX11, DDX12P, DDX17, DDX18, DDX19A, DDX19B, DDX20, DDX21, DDX23, DDX24, DDX25, DDX27, DDX28, DDX31, DDX39A, DDX39B, DDX3X, DDX3Y, DDX4,
DDX41, DDX42, DDX43, DDX46, DDX47, DDX49, DDX5, DDX50, DDX51, DDX52, DDX53, DDX54, DDX55, DDX56, DDX59, DDX6, DDX60, DDX60L, DHX15, DHX16, DHX29, DHX30, DHX32, DHX33, DHX34,
DHX35, DHX36, DHX37, DHX38, DHX40, DHX57, DHX58, DHX8, DHX9, DNA2, EIF4A1, EIF4A2, EIF4A3, ERCC2, ERCC3, FANCM, HELLS, HELQ, HELZ, HELZ2, IGHMBP2, INO80, MCM2, MCM3, MCM4,
MCM5, MCM6, MCM7, MCM8, MCM9, MCMDC2, MOV10, MOV10L1, MTREX, RECQL, RECQL4, RECQL5, RIGI, RTEL1, SETX, SKIC2, UPF1, WRN, ZGRF1, ZNFX1

Identifier: HGNC group 1166
Child terms with annotated genes: RecQ like helicases (RECQL) (5); MCM family (MCM) (9); UPF1 like RNA helicases (11); DexD/H helicases (DEXD) (70)
